Organism: Homo sapiens
Source: GenCC gene-disease validity submissions

Genes (1):
- VRK1 (VRK serine/threonine kinase 1): moderate (autosomal recessive, Ambry Genetics); strong (autosomal recessive, Genomics England PanelApp); strong (autosomal recessive, Labcorp Genetics (formerly Invitae)) PMID:19646678 PMID:21937992; strong (autosomal recessive, G2P) PMID:19646678 PMID:21937992; 2 more

Disease: pontocerebellar hypoplasia type 1A
Identifier: MONDO:0011866
